# fatty acid elongation pathway

Organism: Homo sapiens
Source: Rat Genome Database Pathway Ontology annotations
Evidence codes: EXP inferred from experiment

The C16 palmitate product of the fatty acid biosynthetic pathway can be esterifed to triacylglycerol or converted to longer chain saturated and unsaturated fatty acid molecules by elongases and desaturases, depending on the needs of the cell. The elongation pathway takes place in the endoplasmic reticulum or in the mitochondrion. Longer chain fatty acids are present in certain specialized tissues; for instance, myelin contains large amounts of C22 and C24 molecules.

Genes annotated directly: EXP from SMPDB (7):
HSD17B10, MECR, PPT1, HADHB, HADHA, ACAA2, ECHS1

Identifier: PW:0001136
Parent terms: is a fatty acid biosynthetic pathway
